# response to UV-A (GO:0070141)

Organism: Rattus norvegicus
Source: miEAA, GO Annotations indirect mature

microRNAs (4):
rno-miR-16-5p, rno-miR-26b-5p, rno-miR-322-5p, rno-miR-34a-5p
